microRNA set: ZMPSTE24
Species: Homo sapiens
Database: miEAA, miRTarBase mature

microRNAs (37):
hsa-miR-124-3p, hsa-miR-1305, hsa-miR-141-3p, hsa-miR-30a-5p, hsa-miR-30b-5p, hsa-miR-30c-5p, hsa-miR-30d-5p, hsa-miR-30e-5p, hsa-miR-3973, hsa-miR-4686, hsa-miR-520g-3p, hsa-miR-520h, hsa-miR-548a-5p, hsa-miR-548ab, hsa-miR-548ad-5p, hsa-miR-548ae-5p, hsa-miR-548ak, hsa-miR-548am-5p, hsa-miR-548ap-5p, hsa-miR-548aq-5p, hsa-miR-548ar-5p, hsa-miR-548as-5p, hsa-miR-548au-5p, hsa-miR-548ay-5p, hsa-miR-548b-5p,
hsa-miR-548bb-5p, hsa-miR-548c-5p, hsa-miR-548d-5p, hsa-miR-548h-5p, hsa-miR-548i, hsa-miR-548j-5p, hsa-miR-548o-5p, hsa-miR-548w, hsa-miR-548y, hsa-miR-559, hsa-miR-607, hsa-miR-98-5p
